# IODOFORM

Organism: Homo sapiens
Source: DSigDB
Evidence: PubChem bioassay activity

Targets (7):
- ALDH1A1 (aldehyde dehydrogenase 1 family member A1): Potency 12.5893 uM
- EHMT2 (euchromatic histone lysine methyltransferase 2): Potency 14.1254 uM
- ESR1 (estrogen receptor 1): Potency 10.8707 uM
- GNAI1 (G protein subunit alpha i1)
- NFE2L2 (NFE2 like bZIP transcription factor 2): Potency 68.5896 uM
- RGS12 (regulator of G protein signaling 12)
- VDR (vitamin D receptor): Potency 79.4328 uM
